Transcription factor: ZSCAN25 (zinc finger and SCAN domain containing 25)
Species: Homo sapiens
Database: ChEA3, ARCHS4 co-expression library
Content: the 300 genes whose expression follows the factor's most closely across public RNA-seq samples

Co-expressed genes (300):
INPP5B, MLKL, CYB5R4, HINFP, HELB, SLC25A6P5, STAT5B, ZNF850, TCAF2, IKZF1, SLFN12L, ZNF264, PSD4, SFXN2, FAM221A, SPDYE16, BRD4, OR6N2, TERB1, BCAS4, AP4S1, TCF7, OR5D16, ZNF431, POLR2J3,
SPN, ZNF619, ZNF101, PCDHA4, NPFFR1, ADGRD2, TSLIG3C, CA5A, IL12RB1, ZNF619P1, ZNF805, TAF8, SLC35E3, ZNF716, PDE3B, CD28, ZNF8, ZC3H12D, ZBTB8B, MTO1, TRIM73, TMEM212, ZSWIM1, CDC42BPB, NIBAN3,
CLN3, TIGD1, APP, RPL5P28, SH2D3A, TIPE3, MOCS3, STK4, PLEKHM1P1, ITK, ANKLE2, AMD1P4, PCSK7, CYTIP, CCDC125, NICN1, ZNF793, TCF23, OLA1P3, HCAR1, PROSER3, ZBTB3, SCAND2P, C2CD3, VCPIP1,
ANAPC1, C5AR2, DAB2IP, PASK, ZNF829, NUGGC, ZAP70, MDM4, MORN1, ATP1A4, DAPK2, RPP14, CYB5R5, P2RY8, SMG1, ZNF445, CHFR, ZNF675, CALM3, CYSLTR1, ZNF687, NPTN, ZNF37BP, ANKLE1, ZYG11A,
ZNF556, ZNF891, RPL5P32, DSTN, NOL9, DOCK8, ACBD7, CLN5, CD247, LHFPL5, RBM28, ZNF233, RPS6KA5, MPV17L, LRRC57, METTL21A, GLB1L3, ZNF207, BCL2L2, CRACR2A, ATP6V0A2, UVSSA, KIR3DX1, KIAA1328, ATM,
MYO1C, ZNF382, GVINP1, EPC1, ZNF506, KCNG4, ZNF70, FAM228B, WDPCP, CRLF3, ETS1, PARP15, TCEANC2, SPRYD4, IL7R, RHOH, NHERF2, WTIP, SPDYE21, DCAF16, PPRC1, ZGRF1, PGBD4, ZNF713, FLT3LG,
CLSTN1, NFE2L1, PTPRC, F2RL3, RPAP2, NFATC3, KCNJ14, NLRC3, ASB3, APBA3, GTF2IP7, CNR2, RBM15, VPS13B, CHMP4B, ZNF19, PKD1L2, BCL2, IZUMO2, ZNF562, LEF1, MED17, ZNF774, DDX19A, SPDYE2B,
ACAP1, RREB1, AACS, ZNF724, TPTE2P2, IL21R, ZNF383, PDCD6IPP2, PAG1, LY6G5B, TRAT1, CATIP, SCLY, CCR4, DUSP8P5, CNKSR3, CGAS, TIMP2, RAPGEF6, RPSAP70, ZBTB37, PHC3, MORN3, GUSBP5, DKK3,
ZNF358, ZNF100, TSPAN9, PHF12, POU5F2, ATAD2B, ACOT11, POLN, ZSCAN30, ADAMTSL3, MGAT4B, RNF223, MSH5, SNX29P2, ZBTB25, CENPL, ZNF674, BOLL, COX6B1, KLHL6, ACOXL, E2F2, CAPNS1, ST3GAL2, ZNF665,
CROCCP3, ZNF200, MCF2L2, SFMBT1, RCSD1, INO80B, H2BC13, SFT2D2, ITGB5, RASGRP1, NXPE3, ZNF442, MT-ND3, TLCD2, ANAPC1P1, MRPS17P1, RILPL2, ZNF839, TAX1BP3, CYP3A43, MYL6, ORAI2, KLHDC4, HTN1, CABP4,
EXOSC6, RHOC, GABPB2, PPP1R15B, GLIPR1L2, GTF2IRD2, FOXK1, CCDC88B, RRAS, OR7D2, DOCK2, NMNAT1, EP400P1, ZDHHC24, RAC1, RASEF, NPAP1, RGPD5, CRYBB2P1, ME1, SYNRG, ACKR2, AKNA, ARF3, AGO3,
EPPIN, STAG3L5P, EDRF1, CYP27C1, ZNF519, CTNNA1, TMC8, USP49, YWHAG, MOGAT3, CFLAR, ZNF587, TMEM116, PRDX6, SLC60A2, ZNF969P, ASB18, NCS1, GRINA, GEMIN6, SERF2, EIF3EP2, CXCR4, WHAMM, SCART1
